Organism: Saccharomyces cerevisiae S288C
Source: Gene Ontology annotations
Aspect: biological process
Evidence codes: IGI genetic interaction; IMP mutant phenotype

Genes annotated directly (11):
- RAD27 (multifunctional nuclease RAD27): involved in, IGI with POL30 PMID:16079237; IMP PMID:16079237
- RAD50 (MRX complex DNA-binding subunit): involved in, IMP PMID:27173583
- CTF8 (Ctf8p): involved in, IMP PMID:21347277
- MRE11 (MRX complex nuclease subunit): involved in, IMP PMID:27173583
- CTF18 (Ctf18p): involved in, IMP PMID:21347277
- SEM1 (proteasome regulatory particle lid subunit SEM1): involved in, IMP PMID:23620289
- DCC1 (Dcc1p): involved in, IMP PMID:21347277
- RTG2 (Rtg2p): involved in, IMP PMID:12399373
- CDC9 (DNA ligase (ATP) CDC9): involved in, IMP PMID:16079237
- POL30 (proliferating cell nuclear antigen): involved in, IGI with RAD27 PMID:16079237; IMP PMID:16079237
- XRS2 (Xrs2p): involved in, IMP PMID:27173583

GO term: maintenance of DNA trinucleotide repeats
Any process involved in sustaining the fidelity and copy number of DNA trinucleotide repeats. DNA trinucleotide repeats are naturally occurring runs of three base-pairs.
Identifier: GO:0035753
Parent terms: is a maintenance of DNA repeat elements
